heme binding
Mus musculus, Gene Ontology annotations

Binding to a heme, a compound composed of iron complexed in a porphyrin (tetrapyrrole) ring.

Identifier: GO:0020037
Synonyms: haem binding
Parent terms: is a tetrapyrrole binding
Aspect: molecular function
Evidence codes: IBA biological aspect of ancestor; IDA direct assay; IEA electronic annotation; IMP mutant phenotype; ISO sequence orthology; ISS sequence or structural similarity

Genes annotated directly (30):
- Abcb6 (ATP-binding cassette, sub-family B member 6): enables, IBA; IEA; ISO
- Alb (albumin): enables, ISO
- Cyb561d2 (cytochrome b-561 domain containing 2): enables, IMP PMID:17938141; IDA PMID:19943161; IBA; IEA; 1 more
- Cyb5d2 (cytochrome b5 domain containing 2): enables, IDA PMID:19968755
- Cyb5r4 (cytochrome b5 reductase 4): enables, IEA; IBA; ISO; ISO PMID:10611283
- Cycs (cytochrome c, somatic): enables, IDA PMID:16757556; IEA
- Cyct (cytochrome c, testis): enables, IDA PMID:16757556; IEA
- Duox1 (dual oxidase 1): enables, IDA PMID:32929281; IEA; ISO
- Eif2ak1 (eukaryotic translation initiation factor 2 alpha kinase 1): enables, IDA PMID:10671563
- Fech (ferrochelatase): enables, IDA PMID:16503645
- Flvcr1 (feline leukemia virus subgroup C cellular receptor 1): enables, IBA
- Flvcr2 (feline leukemia virus subgroup C cellular receptor 2): enables, ISS; IBA; IEA; ISO
- Hebp1 (heme binding protein 1): enables, IDA PMID:12413491; IDA PMID:16905545; IDA PMID:9813049; IBA
- Hebp2 (heme binding protein 2): enables, IBA
- Hmox1 (heme oxygenase 1): enables, IBA; ISO; IEA
- Hmox2 (heme oxygenase 2): enables, IBA
- Hpx (hemopexin): enables, ISO
- Hrg (histidine-rich glycoprotein): enables, ISS; ISO
- Nos2 (nitric oxide synthase 2, inducible): enables, IDA PMID:1383204; IDA PMID:9271491; IEA
- Nox3 (NADPH oxidase 3): enables, IDA PMID:17140397
- Pgrmc1 (progesterone receptor membrane component 1): enables, IDA PMID:31748741; IEA; ISO
- Pgrmc2 (progesterone receptor membrane component 2): enables, IDA PMID:31748741; ISS; IEA; ISO
- Prdx1 (peroxiredoxin 1): enables, ISO
- Ptges2 (prostaglandin E synthase 2): enables, ISS
- Ptgs2 (prostaglandin-endoperoxide synthase 2): enables, IDA PMID:12925531; IEA
- Sdhc (succinate dehydrogenase complex, subunit C, integral membrane protein): enables, ISS
- Sdhd (succinate dehydrogenase complex, subunit D, integral membrane protein): enables, ISS; IBA
- Slc48a1 (solute carrier family 48 (heme transporter), member 1): enables, IBA; ISO
- Steap1 (six transmembrane epithelial antigen of the prostate 1): enables, ISS; ISO
- Steap3 (STEAP family member 3): enables, ISS; ISO

Genes annotated directly: enables, IEA (66):
Duox2, Cyp4a31, Cyp3a41a, Mpo, Cyp4v3, Cyp3a16, Cyp26b1, Gucy1a2, Cyp3a44, Cyp2c66, Cyp2c67, Cyp7b1, Cyp4b1, Cyp2j9, Cyp3a59, Hbq1a, Upk3bl, Ido1, Epx, Cyba, Cyp4f17, Cyp4f16, Cyp2c65, Ido2, Cyp4a10,
Cyp4f40, Cyp1a1, Cyp4a12a, Ptgs1, Cyc1, Cyp4x1, Cyp4f37, Cyp24a1, Cyp3a11, Cyp4f39, Cyp4a12b, Cyp2j11, Cyp26a1, Cyp4a30b, Lpo, Hbb-bh2, Cyp2j13, Cyp27b1, Hbq1b, Cyp26c1, Cyp7a1, Adgb, Cyp3a25, Cyp20a1, Cyp4a32,
Ngb, Cyp4a29, Cyp8b1, Tpo, Gucy1a1, mt-Co1, Cyp39a1, Cyp4f13, Gucy1b2, Fa2h, Cyp4f18, Cyp2g1, Cyp3a57, Cyp3a13, Cyp4a14, Mb

Genes annotated directly: enables, IEA; IBA; ISO (22):
- Cyp2d11 (cytochrome P450, family 2, subfamily d, polypeptide 11)
- Cyp2c29 (cytochrome P450, family 2, subfamily c, polypeptide 29)
- Cyp2d9 (cytochrome P450, family 2, subfamily d, polypeptide 9)
- Cyb5b (cytochrome b5 type B)
- Cyp2d34 (cytochrome P450, family 2, subfamily d, polypeptide 34)
- Cyp2c37 (cytochrome P450, family 2. subfamily c, polypeptide 37)
- Cyp2d10 (cytochrome P450, family 2, subfamily d, polypeptide 10)
- Cyp2b9 (cytochrome P450, family 2, subfamily b, polypeptide 9)
- Cyp2c50 (cytochrome P450, family 2, subfamily c, polypeptide 50)
- Cygb (cytoglobin)
- Cyp2b23 (cytochrome P450, family 2, subfamily b, polypeptide 23)
- Cyp2b19 (cytochrome P450, family 2, subfamily b, polypeptide 19)
- Cat (catalase)
- Cyp2a4 (cytochrome P450, family 2, subfamily a, polypeptide 4)
- Cyp2d26 (cytochrome P450, family 2, subfamily d, polypeptide 26)
- Cyp2c38 (cytochrome P450, family 2, subfamily c, polypeptide 38)
- Cyp2a12 (cytochrome P450, family 2, subfamily a, polypeptide 12)
- Hbb-bh1 (hemoglobin Z, beta-like embryonic chain)
- Cyp2c39 (cytochrome P450, family 2, subfamily c, polypeptide 39)
- Cyp2a5 (cytochrome P450, family 2, subfamily a, polypeptide 5)
- Suox (sulfite oxidase)
- Cyp2b10 (cytochrome P450, family 2, subfamily b, polypeptide 10)

Genes annotated directly: enables, IEA; ISS; ISO (12):
- Cyp11a1 (cytochrome P450, family 11, subfamily a, polypeptide 1)
- Cyp11b2 (cytochrome P450, family 11, subfamily b, polypeptide 2)
- Cyp17a1 (cytochrome P450, family 17, subfamily a, polypeptide 1)
- Cyp19a1 (cytochrome P450, family 19, subfamily a, polypeptide 1)
- Cyp1a2 (cytochrome P450, family 1, subfamily a, polypeptide 2)
- Cyp1b1 (cytochrome P450, family 1, subfamily b, polypeptide 1)
- Cyp27a1 (cytochrome P450, family 27, subfamily a, polypeptide 1)
- Cyp51 (cytochrome P450, family 51)
- Gucy1b1 (guanylate cyclase 1, soluble, beta 1)
- Ptgis (prostaglandin I2 (prostacyclin) synthase)
- Pxdn (peroxidasin)
- Tbxas1 (thromboxane A synthase 1, platelet)

Genes annotated directly: enables, IEA; ISO (20):
- Cyp2b13 (cytochrome P450, family 2, subfamily b, polypeptide 13)
- Cbs (cystathionine beta-synthase)
- Thap4 (THAP domain containing 4)
- Dgcr8 (DGCR8, microprocessor complex subunit)
- Cyp4f15 (cytochrome P450, family 4, subfamily f, polypeptide 15)
- Cybb (cytochrome b-245, beta polypeptide)
- Cyp2d12 (cytochrome P450, family 2, subfamily d, polypeptide 12)
- Hccs (holocytochrome c synthetase)
- Steap4 (STEAP family member 4)
- Nos1 (nitric oxide synthase 1, neuronal)
- Rsad1 (radical S-adenosyl methionine domain containing 1)
- Cyp2d22 (cytochrome P450, family 2, subfamily d, polypeptide 22)
- Cyp2d40 (cytochrome P450, family 2, subfamily d, polypeptide 40)
- Nr1d1 (nuclear receptor subfamily 1, group D, member 1)
- Kcnh7 (potassium voltage-gated channel, subfamily H (eag-related), member 7)
- Stc2 (stanniocalcin 2)
- Nos3 (nitric oxide synthase 3, endothelial cell)
- Cyp2a22 (cytochrome P450, family 2, subfamily a, polypeptide 22)
- Cyp11b1 (cytochrome P450, family 11, subfamily b, polypeptide 1)
- Cyp4f14 (cytochrome P450, family 4, subfamily f, polypeptide 14)

Genes annotated directly: enables, IEA; IBA (24):
Cyp2s1 Hba-x Hbb-b1 Cyp2j7 Cyp2j6 Cyp2ab1 Cyp2c23 Cyp2c55 Cyp2j5 Cyp2j12 Cyp2j8 Cyp2t4 Hbb-b2 Cyp2f2 Cyp2c68 Cyp2c69 Cyp2w1 Cyb5a Hba-a1 Cyp2c54 Hbb-y Cyp2c40 Cyp2u1 Cyp2c70

Genes annotated directly: enables, IEA; ISS; IBA; ISO (5):
- Cyp46a1 (cytochrome P450, family 46, subfamily a, polypeptide 1)
- Cyp2e1 (cytochrome P450, family 2, subfamily e, polypeptide 1)
- Cyp21a1 (cytochrome P450, family 21, subfamily a, polypeptide 1)
- Tdo2 (tryptophan 2,3-dioxygenase)
- Cyp2r1 (cytochrome P450, family 2, subfamily r, polypeptide 1)

Genes annotated directly: enables, ISS; IEA; ISO (4):
- Ambp (alpha 1 microglobulin/bikunin precursor)
- Jak2 (Janus kinase 2)
- Nox4 (NADPH oxidase 4)
- Src (src proto-oncogene, non-receptor tyrosine kinase)
